Organism: Canis lupus familiaris
Source: Gene Ontology annotations
Aspect: biological process
Evidence codes: IEA electronic annotation

Genes annotated directly (2):
- MAPK1 (mitogen-activated protein kinase 1): involved in, IEA
- TPR (translocated promoter region, nuclear basket protein): involved in, IEA

Further genes annotated to more specific terms (18):
SNAI2, MED1, PLCG1, MARS1, ZFP36L2, PDPK1, ZFP36L1, DUSP3, ZFP36, ZPR1, PDE8A, SOX9, INPP5K, VIL1, ERBB2, IQGAP1, SYAP1, GAREM1

GO term: response to epidermal growth factor
Any process that results in a change in state or activity of a cell or an organism (in terms of movement, secretion, enzyme production, gene expression, etc.) as a result of an epidermal growth factor stimulus.
Identifier: GO:0070849
Synonyms: response to EGF stimulus; response to epidermal growth factor stimulus
Parent terms: is a response to growth factor
Child terms with annotated genes: cellular response to epidermal growth factor stimulus (18)
